NUP188 (Homo sapiens): relations recorded in curated interaction databases

NUP188 interacts with AHCTF1 (IntAct) [PMID 24315095]; AKAP1 (BioGRID) [PMID 34079125]; AR (BioGRID) [PMID 32814769]; AURKB (IntAct/BioGRID) [PMID 32707033]; AXL (IntAct/BioGRID) [PMID 35384245]; BCR (IntAct/BioGRID) [PMID 32707033]; BET1 (IntAct/BioGRID) [PMID 29568061]; BIRC3 (BioGRID) [PMID 30948266]; BRD1 (BioGRID) [PMID 31753913]; CCDC8 (BioGRID) [PMID 24711643]; CCNF (BioGRID) [PMID 36114006]; CD79B (BioGRID) [PMID 33961781]; CDC25A (BioGRID) [PMID 28675297]; CDC25C (BioGRID) [PMID 28675297]; CENPA (BioGRID) [PMID 34079125]; CFTR (IntAct) [PMID 26618866, 29924966, 36012204]; CHM (IntAct) [PMID 19615732]; CILK1 (IntAct/BioGRID) [PMID 23602568]; CIT (BioGRID) [PMID 31586073]; COIL (BioGRID) [PMID 34079125]; COMTD1 (BioGRID) [PMID 33961781]; CSDE1 (BioGRID) [PMID 26344197]; CTSS (BioGRID) [PMID 34709727]; CUL3 (BioGRID) [PMID 35563538]; DCPS (BioGRID) [PMID 29478914].
NUP188 interacts with DHFR2 (BioGRID) [PMID 34079125]; DLK1 (BioGRID) [PMID 26186194]; DMTN (BioGRID) [PMID 26186194]; DUSP2 (BioGRID) [PMID 28675297]; DUSP26 (BioGRID) [PMID 28675297]; DVL2 (BioGRID) [PMID 34299191]; ECT2 (BioGRID) [PMID 22990118]; EED (BioGRID) [PMID 24457600]; EGFR (IntAct/BioGRID) [PMID 35384245]; EGLN3 (BioGRID) [PMID 26972000]; EIF6 (BioGRID) [PMID 34079125]; ELK1 (IntAct/BioGRID) [PMID 31980649]; FAM120C (BioGRID) [PMID 29395067]; FBL (IntAct/BioGRID) [PMID 29568061]; FGFR1 (IntAct/BioGRID) [PMID 35384245]; FLOT1 (BioGRID) [PMID 34079125]; FLT1 (IntAct/BioGRID) [PMID 35384245]; FLT3 (IntAct/BioGRID) [PMID 35384245]; G3BP1 (IntAct/BioGRID) [PMID 19615732]; GTPBP3 (BioGRID) [PMID 35831314]; H4C1 (BioGRID) [PMID 30804502]; H4C11 (BioGRID) [PMID 30804502]; H4C12 (BioGRID) [PMID 30804502]; H4C13 (BioGRID) [PMID 30804502]; H4C14 (BioGRID) [PMID 30804502].
NUP188 interacts with H4C15 (BioGRID) [PMID 30804502]; H4C16 (BioGRID) [PMID 30804502]; H4C2 (BioGRID) [PMID 30804502]; H4C3 (BioGRID) [PMID 30804502]; H4C4 (BioGRID) [PMID 30804502]; H4C5 (BioGRID) [PMID 30804502]; H4C6 (BioGRID) [PMID 30804502]; H4C8 (BioGRID) [PMID 30804502]; H4C9 (BioGRID) [PMID 30804502]; HAX1 (BioGRID) [PMID 32877691]; HEATR6 (BioGRID) [PMID 35831314]; HIPK4 (IntAct/BioGRID) [PMID 23602568]; HLA-B (BioGRID) [PMID 33961781]; HLA-DPB1 (BioGRID) [PMID 33961781]; HSPA4L (BioGRID) [PMID 22939629]; IFI16 (BioGRID) [PMID 25693804]; IQCB1 (IntAct/BioGRID) [PMID 21565611]; IRAK1 (IntAct/BioGRID) [PMID 32707033]; ITGA4 (BioGRID) [PMID 22623428]; KCMF1 (BioGRID) [PMID 25582440]; KPNB1 (IntAct/BioGRID) [PMID 26496610]; KRT18 (BioGRID) [PMID 34079125]; KRT8 (BioGRID) [PMID 34079125]; LATS2 (IntAct/BioGRID) [PMID 32707033]; LGALS9 (BioGRID) [PMID 31995728].
NUP188 interacts with LIMK2 (IntAct/BioGRID) [PMID 32707033]; LMBR1L (BioGRID) [PMID 31073040]; LRRK2 (IntAct) [PMID 31046837]; MAD2L2 (BioGRID) [PMID 30154076]; MAP2K3 (BioGRID) [PMID 36736316]; MAP2K7 (IntAct/BioGRID) [PMID 32707033]; METTL14 (BioGRID) [PMID 36597993]; MYC (IntAct) [PMID 17353931]; NDUFS4 (BioGRID) [PMID 22939629]; NEFM (BioGRID) [PMID 34079125]; NEK7 (IntAct/BioGRID) [PMID 32707033]; NIFK (BioGRID) [PMID 34079125]; NKX2-1 (BioGRID) [PMID 28192407]; NR3C1 (BioGRID) [PMID 28611094]; NTRK1 (BioGRID) [PMID 25921289]; NUP107 (IntAct/BioGRID) [PMID 24315095, 26496610]; NUP133 (IntAct) [PMID 24315095]; NUP153 (IntAct/BioGRID) [PMID 26496610]; NUP155 (IntAct/BioGRID) [PMID 24315095, 34079125]; NUP160 (IntAct) [PMID 24315095]; NUP205 (IntAct) [PMID 24315095]; NUP214 (BioGRID) [PMID 35271311]; NUP35 (IntAct/BioGRID) [PMID 24315095, 24927568, 32344865]; NUP43 (IntAct) [PMID 24315095]; NUP58 (IntAct/BioGRID) [PMID 26496610].
NUP188 interacts with NUP62 (IntAct/BioGRID) [PMID 24315095, 33961781]; NUP85 (IntAct) [PMID 24315095]; NUP88 (IntAct) [PMID 24315095]; NUP93 (IntAct/BioGRID) [PMID 24315095, 26344197]; NUPR1 (BioGRID) [PMID 32780723]; NXF1 (BioGRID) [PMID 10668806]; OBSL1 (BioGRID) [PMID 24711643]; PARP1 (BioGRID) [PMID 34079125, 35271311]; PDK4 (IntAct/BioGRID) [PMID 32707033]; PEX3 (BioGRID) [PMID 34079125]; PHB1 (BioGRID) [PMID 27025967]; PLEKHA4 (BioGRID) [PMID 31091453]; POLR1E (BioGRID) [PMID 34079125]; POLR1G (BioGRID) [PMID 34079125]; POM121 (IntAct) [PMID 24315095]; POMK (IntAct/BioGRID) [PMID 32707033]; PRC1 (BioGRID) [PMID 31586073]; PSKH2 (IntAct/BioGRID) [PMID 32707033]; PTP4A3 (IntAct/BioGRID) [PMID 17353931]; PTPDC1 (BioGRID) [PMID 28675297]; PTPRN2 (BioGRID) [PMID 28675297]; RAD51D (IntAct/BioGRID) [PMID 34591612]; RAE1 (BioGRID) [PMID 19615732]; RAN (BioGRID) [PMID 35271311]; RANBP2 (IntAct) [PMID 24315095].
NUP188 interacts with RECQL4 (BioGRID) [PMID 29229926]; RNF123 (BioGRID) [PMID 29676528]; RNF4 (BioGRID) [PMID 29180619]; RNF43 (BioGRID) [PMID 35676246]; RPL31 (BioGRID) [PMID 34079125]; RPS24 (BioGRID) [PMID 22863883]; RPS6 (IntAct/BioGRID) [PMID 29568061]; RPS6KL1 (IntAct/BioGRID) [PMID 32707033]; RUFY1 (BioGRID) [PMID 36282215]; SEH1L (IntAct/BioGRID) [PMID 24315095, 26496610]; SIRT6 (BioGRID) [PMID 34244565]; SIRT7 (BioGRID) [PMID 22586326]; SLAMF1 (BioGRID) [PMID 26186194]; SLC16A11 (IntAct) [PMID 28666119]; SLX4 (IntAct/BioGRID) [PMID 19596235]; SPC24 (IntAct/BioGRID) [PMID 26496610]; SPTAN1 (BioGRID) [PMID 22863883]; SQSTM1 (BioGRID) [PMID 33545068]; STAU1 (BioGRID) [PMID 30948266]; STIP1 (BioGRID) [PMID 33239621]; STK32C (IntAct/BioGRID) [PMID 32707033]; TGOLN2 (BioGRID) [PMID 26186194]; TIPARP (BioGRID) [PMID 35439318]; TNFSF13B (IntAct/BioGRID) [PMID 30833792]; TOP3B (BioGRID) [PMID 35748872].
NUP188 interacts with TRIM25 (IntAct/BioGRID) [PMID 28169297, 29117863]; TRIM28 (BioGRID) [PMID 29955894]; TRIM66 (BioGRID) [PMID 31753913]; TRIM67 (BioGRID) [PMID 36215168]; TYRO3 (IntAct/BioGRID) [PMID 35384245]; UBA6 (BioGRID) [PMID 26344197]; UBE2I (IntAct/BioGRID) [PMID 26496610]; USP48 (BioGRID) [PMID 26344197, 33903120]; VCAM1 (IntAct/BioGRID) [PMID 19738201, 22623428]; VIRMA (BioGRID) [PMID 29507755]; YPEL5 (IntAct/BioGRID) [PMID 26496610]; ZDHHC5 (IntAct) [PMID 31402609]; ZNF330 (BioGRID) [PMID 34079125]; ZRANB1 (BioGRID) [PMID 35944360].
NUP188 is in a complex with AAAS (IntAct) [PMID 12791264, 14681455, 23090414, 24315095, 26416747, 27016207 and 3 more]; AHCTF1 (IntAct) [PMID 12791264, 14681455, 23090414, 24315095, 26416747, 27016207 and 3 more]; GLE1 (IntAct) [PMID 12791264, 14681455, 23090414, 24315095, 26416747, 27016207 and 3 more]; NDC1 (IntAct) [PMID 12791264, 14681455, 23090414, 24315095, 26416747, 27016207 and 3 more]; NUP107 (IntAct) [PMID 12791264, 14681455, 23090414, 24315095, 26416747, 27016207 and 3 more]; NUP133 (IntAct) [PMID 12791264, 14681455, 23090414, 24315095, 26416747, 27016207 and 3 more]; NUP153 (IntAct) [PMID 12791264, 14681455, 23090414, 24315095, 26416747, 27016207 and 3 more]; NUP155 (IntAct) [PMID 12791264, 14681455, 23090414, 24315095, 26416747, 27016207 and 3 more]; NUP160 (IntAct) [PMID 12791264, 14681455, 23090414, 24315095, 26416747, 27016207 and 3 more]; NUP205 (IntAct) [PMID 12791264, 14681455, 23090414, 24315095, 26416747, 27016207 and 3 more]; NUP210 (IntAct) [PMID 12791264, 14681455, 23090414, 24315095, 26416747, 27016207 and 3 more]; NUP214 (IntAct) [PMID 12791264, 14681455, 23090414, 24315095, 26416747, 27016207 and 3 more]; NUP35 (IntAct) [PMID 12791264, 14681455, 23090414, 24315095, 26416747, 27016207 and 3 more]; NUP37 (IntAct) [PMID 12791264, 14681455, 23090414, 24315095, 26416747, 27016207 and 3 more]; NUP42 (IntAct) [PMID 12791264, 14681455, 23090414, 24315095, 26416747, 27016207 and 3 more]; NUP43 (IntAct) [PMID 12791264, 14681455, 23090414, 24315095, 26416747, 27016207 and 3 more]; NUP50 (IntAct) [PMID 12791264, 14681455, 23090414, 24315095, 26416747, 27016207 and 3 more]; NUP54 (IntAct) [PMID 12791264, 14681455, 23090414, 24315095, 26416747, 27016207 and 3 more]; NUP58 (IntAct) [PMID 12791264, 14681455, 23090414, 24315095, 26416747, 27016207 and 3 more]; NUP62 (IntAct) [PMID 12791264, 14681455, 23090414, 24315095, 26416747, 27016207 and 3 more]; NUP85 (IntAct) [PMID 12791264, 14681455, 23090414, 24315095, 26416747, 27016207 and 3 more]; NUP88 (IntAct) [PMID 12791264, 14681455, 23090414, 24315095, 26416747, 27016207 and 3 more]; NUP93 (IntAct) [PMID 12791264, 14681455, 23090414, 24315095, 26416747, 27016207 and 3 more]; POM121 (IntAct) [PMID 12791264, 14681455, 23090414, 24315095, 26416747, 27016207 and 3 more]; RAE1 (IntAct) [PMID 12791264, 14681455, 23090414, 24315095, 26416747, 27016207 and 3 more].
NUP188 is in a complex with RANBP2 (IntAct) [PMID 12791264, 14681455, 23090414, 24315095, 26416747, 27016207 and 3 more]; SEC13 (IntAct) [PMID 12791264, 14681455, 23090414, 24315095, 26416747, 27016207 and 3 more]; SEH1L (IntAct) [PMID 12791264, 14681455, 23090414, 24315095, 26416747, 27016207 and 3 more]; TPR (IntAct) [PMID 12791264, 14681455, 23090414, 24315095, 26416747, 27016207 and 3 more].